Organism: Drosophila melanogaster
Source: Gene Ontology annotations
Aspect: biological process
Evidence codes: IDA direct assay; IEA electronic annotation; IGI genetic interaction; IMP mutant phenotype

Genes annotated directly (9):
- Debcl (Death executioner Bcl-2): involved in, IGI with Dark PMID:19088092
- Dredd (Death related ced-3/Nedd2-like caspase): involved in, IEA
- Hipk (Homeodomain interacting protein kinase): involved in, IDA PMID:17682052
- l(3)psg2 (lethal (3) persistent salivary gland 2): involved in, IMP PMID:18757938
- Mdh2 (Malate dehydrogenase 2): involved in, IMP PMID:18757938
- MED24 (Mediator complex subunit 24): involved in, IMP PMID:18757938
- Pak (p21-activated kinase): involved in, IMP PMID:18757938
- spin (spinster): involved in, IMP PMID:11340170
- Uba1 (Ubiquitin activating enzyme 1): involved in, IGI with hid PMID:18045837; IMP PMID:18045837

Further genes annotated to more specific terms (241):
Nf-YB, Det, grnd, hppy, Tango9, Raf, Strica, ninaE, N, Uev1A, Lfg, pix, spag, CG10257, Galphaq, Opa1, mdy, ben, Pka-C1, hep, Traf6, fkh, Dp, CG15547, CG2076,
Atg7, CG7546, sc, bsk, Naa20A, lsn, cass, fzy, mir-308, lz, ft, ebi, Sirt1, spoon, Dcp-1, mir-13b-2, CG4230, POSH, pnt, RYBP, Ubc6, pont, Traf4, Phlpp, Naa35,
pcm, Lkb1, Usp5, nanos, JMJD6, CG32202, p53, Cbl, CG41520, Tie, Fili, Prx3, Aatf, Corp, Duox, Erasp, dco, Recs1, HDAC3, Idgf2, futsch, Dronc, E2f1, Dref, Csk,
Pi3K59F, CG9231, msn, Buffy, hid, CG1791, Srrm1, mir-2b-1, Akt, Diap1, Sox15, mir-11, CG4238, Drice, mir-6-1, Apc, morgue, RpS3, wgn, Mcm10, Den1, wg, mir-278, grim, Nmda1,
msk, rdx, Rab3-GEF, Pdk1, sens, HtrA2, CycE, DUBAI, Mabi, azot, MAGE, yki, mir-13a, norpA, rpr, Myc, Drep1, BI-1, mir-6-3, lic, Mer, Egfr, Tace, Septin1, Ubr3,
CG3251, Cyt-c-d, Mics1, Damm, CG9922, ec, mir-6-2, CG31832, mir-ban, sigmar, Diap2, mir-2b-2, Daxx, ex, Tab2, CG32176, GlcT, Dfd, BNIP3, TER94, nopo, hpo, IKKepsilon, mir-2c, RpL14,
CG17019, Der-1, Bruce, Mkk4, NT1, CG9593, lncRNA:Hsromega, klu, psidin, Hand, mTor, wrd, spz5, porin, E2f2, Nup154, Tip60, PDCD-5, Vps25, mir-2a-1, lin-52, mir-2a-2, vito, Naam, CG11964,
HUWE1, SkpA, mir-bft, CIAPIN1, spz, Tctp, tefu, Vps36, alpha4GT1, scny, Pten, slmb, Atg1, IFT57, Ras85D, spi, Abd-B, mir-13b-1, sav, puc, Clbn, nmdyn-D6, CYLD, pnut, mir-14,
Cul1, Rbf, Pvf1, Ack, mir-277, Lrrk, Pink1, CaMKII, Lamtor5, uri, egr, Prx5, Sec61alpha, SCCRO3, ASPP, bun, CG15456, TBPH, smo, fwe, Tak1, ptc, Atg13, cos, Dark,
EcR, aos, Clk, dmt, Met, Decay, Fmr1, gce, Pvr, synr, wts, mir-263b, syd, en, Tspo, kibra

GO term: regulation of programmed cell death
Any process that modulates the frequency, rate or extent of programmed cell death, cell death resulting from activation of endogenous cellular processes.
Identifier: GO:0043067
Parent terms: is a regulation of cellular process
Regulates: regulates programmed cell death
Child terms with annotated genes: regulation of apoptotic process (212); positive regulation of programmed cell death (89); negative regulation of programmed cell death (137); regulation of retinal cell programmed cell death (14); regulation of programmed necrotic cell death (3)
